Signature: Breast_HaibeKains10_63genes_GENIUS_ERnegHER2neg
Species: Homo sapiens
Database: GeneSigDB
Description: Additional file 3-GENIUS ER-/HER2- subtype signature
Tissue: Breast
Study organism: Human
Platform: affy_U133A
Source paper: PMID 20156340, GENIUS-ERnegHER2neg_signature1

Genes (63):
ADCY2, EDRF1, FASN, ARFRP1, IKBKB, CD72, MED18, SNAP23, HNRNPU, ZBTB33, MSX2, MARK2, RAB11B, HPCAL1, DSG1, TAT, TSPAN12, GRB14, NSD2, STEAP4, HTR2B, SRPRA, COL2A1, PSCA, GALNT12,
CRISP1, LAMP1, NKG7, FKBP5, SLC24A3, MAZ, CXCL13, CAMP, TIE1, TTC3, STOM, DCAF15, KITLG, EIF5AL1, NF2, DUSP4, SBNO2, LDLR, HLA-G, WARS1, PTGS2, NUMA1, PHLDA1, SOX30, DSC3,
EPRS1, HIPK1, FKBP10, APOE, CUEDC1, EDN2, RNF19A, UGT2B17, RAC2, ARHGDIA, SPON1, IL1R2, H3C2
